Organism: Danio rerio
Source: FishEnrichr library GO Biological Process 2018
Set type: genes annotated to a Gene Ontology biological process

Genes (13):
ndufaf6, si:dkey-118j18, ndufaf1, ndufaf3, ndufaf5, ndufs7, ndufb3, ndufs8a, ndufs5, foxred1, ndufaf7, ndufs8b, nubpl

Gene set: mitochondrial respiratory chain complex I assembly (GO:0032981)
